Organism: Homo sapiens
Source: miEAA, TransmiR Transcription factors precursor

microRNAs (6):
- hsa-mir-10396a
- hsa-mir-12136
- hsa-mir-3648-2
- hsa-mir-4485
- hsa-mir-6859-4
- hsa-mir-7705

microRNA set: TERF2
